LINC00632 (Homo sapiens): relations recorded in curated interaction databases

LINC00632 interacts with ACO2 (BioGRID) [PMID 36527092]; ACTR2 (BioGRID) [PMID 36527092]; ANP32A (BioGRID) [PMID 36527092]; ANXA6 (BioGRID) [PMID 36527092]; ARF3 (BioGRID) [PMID 36527092]; ASPH (BioGRID) [PMID 36527092]; CTSB (BioGRID) [PMID 36527092]; DYNC1LI2 (BioGRID) [PMID 36527092]; ELAVL1 (BioGRID) [PMID 36527092]; GDI1 (BioGRID) [PMID 36527092]; GDI2 (BioGRID) [PMID 36527092]; GNB1 (BioGRID) [PMID 36527092]; HSPE1 (BioGRID) [PMID 36527092]; ITGA3 (BioGRID) [PMID 36527092]; LAP3 (BioGRID) [PMID 36527092]; LGALS3 (BioGRID) [PMID 36527092]; LMAN1 (BioGRID) [PMID 36527092]; MDH2 (BioGRID) [PMID 36527092]; MXRA7 (BioGRID) [PMID 36527092]; PAICS (BioGRID) [PMID 36527092]; PFKP (BioGRID) [PMID 36527092]; PGD (BioGRID) [PMID 36527092]; PGRMC1 (BioGRID) [PMID 36527092]; PGRMC2 (BioGRID) [PMID 36527092]; PSMA1 (BioGRID) [PMID 36527092].
LINC00632 interacts with PXN (BioGRID) [PMID 36527092]; RAB1B (BioGRID) [PMID 36527092]; RECQL (BioGRID) [PMID 36527092]; RPLP0 (BioGRID) [PMID 36527092]; RPN2 (BioGRID) [PMID 36527092]; RRAS2 (BioGRID) [PMID 36527092]; SF1 (BioGRID) [PMID 36527092]; STMN1 (BioGRID) [PMID 36527092]; TGFBI (BioGRID) [PMID 36527092]; TPM1 (BioGRID) [PMID 36527092]; TUBA1C (BioGRID) [PMID 36527092]; UGDH (BioGRID) [PMID 36527092].